SPA17
Homo sapiens, Harmonizome dataset Pathway Commons Protein-Protein Interactions

sperm autoantigenic protein 17. This gene encodes a protein present at the cell surface. The N-terminus has sequence similarity to human cAMP-dependent protein kinase A (PKA) type II alpha regulatory subunit (RIIa) while the C-terminus has an IQ calmodulin-binding motif. The central portion of the protein has carbohydrate binding motifs and likely functions in cell-cell adhesion. The protein was initially characterized by its involvement in the binding of sperm to the zona pellucida of the oocyte. Recent studies indicate that it is also involved in additional cell-cell adhesion functions such as immune cell migration and metastasis. A retrotransposed pseudogene is present on chromosome 10q22.[provided by RefSeq, Jan 2009] (NCBI Entrez Gene Database, 53340)

Link: http://www.ncbi.nlm.nih.gov/gene/53340
Set type: interacting protein
Association: protein-protein associations from low-throughput or high-throughput protein-protein interaction data
Measurement: association by data aggregation

Genes (3):
- ROPN1 (rhophilin associated tail protein 1)
- AKAP3 (A-kinase anchoring protein 3)
- UBC (ubiquitin C)
